monocyte
Homo sapiens, Harmonizome dataset GeneRIF Biological Term Annotations

A mononuclear phagocytic leukocyte, 13 to 25 mm in diameter, with an ovoid or kidney-shaped nucleus, containing lacy, linear chromatin and abundant gray-blue cytoplasm filled with fine reddish and azurophilic granules. Formed in the bone marrow from promonocytes, monocytes are transported to tissues such as the lung and liver, where they develop into macrophages. (BRENDA Tissue and Enzyme Source Ontology, BTO_0000876)

Set type: biological term
Association: gene-biological term associations from literature-supported statements describing functions of genes
Measurement: association by literature curation

Genes (327):
MIF, CASP9, RTN3, SDC1, GPBAR1, P2RY2, HDAC3, PLAUR, OSCAR, NFKB1, JUN, CCR5, F2, MCAM, PTAFR, RETN, CCL8, HLA-DRA, PLA2G6, SERPINA1, TNFRSF10A, GHRL, MYCBPAP, CX3CL1, IFNB1,
SMG1, C5AR1, SIRPA, HLA-G, FCGR3A, VIM, ITGB2, DYSF, NFKB2, FAS, RB1, ICAM1, GBP1, DEFB4A, CCL18, RAC1, CHIA, ATRN, GREM1, TNFSF15, HLA-E, PPIA, NOS3, MIR21, STAT3,
LYN, EPHX2, IL17A, PLEKHO1, CXCR6, SPI1, HSPB1, MT1X, HFE, SELPLG, MAFB, CD36, AGER, TNF, ZNF580, MYB, F13A1, MAPK8, SELE, FN1, CSF1, CD274, TGFBR1, CCL2, NPPB,
FCGR3B, ADAR, PPARA, CHIT1, KLF4, NGF, PPARG, CD40LG, MAPK14, CD163, CD81, NBL1, CEBPB, GPR4, CASP3, TLR2, NPS, HP, PDGFRB, SERPINB2, ITGAX, CCN4, TGM2, TNFSF14, PVR,
CCL13, ITGA4, HBS1L, PPARD, CD86, LPA, BST2, PECAM1, CTSS, SEMA7A, CD99, FGF1, MYD88, PNPLA2, IKBKB, CCR7, ADAM17, PDGFC, SPTLC1, TRAF5, BMP7, PML, IKZF2, TNFRSF1A, IL6R,
NCAM1, SORL1, PF4, RELA, FCGR2B, CD44, BSG, ITGAM, FGF2, CD14, CCN1, IL13, TGFB1, CD209, CX3CR1, F3, CCL5, IDO1, WNT3A, RPS19, IL21, MT1G, RARA, CSF2, IL25,
HRAS, FASLG, NAMPT, SP1, XIAP, NR4A3, TEK, STAT1, ANXA1, F2RL1, BCL2, PDPK1, PRKCD, IL4, HOXA10, MAPK11, GJA1, JUNB, MAP2K4, CCL22, HSPA1A, PON1, IFNAR2, HAMP, WNT5A,
AIMP1, CCR1, HLA-F, MIR155, PTGS2, CCL15, F2R, ABCA1, NFE2L2, VEGFA, CD226, NECTIN3, VDR, MMP1, ADA, NOX4, LILRB4, PRKN, TNFSF10, GLB1, ADAM9, NOD2, LDLR, VNN2, CXCL12,
TLR1, LY6E, NECTIN2, CXCL8, HMGB1, SERPINE1, S100A12, MAPK7, IL7, TLR6, ALOX15, LEP, PI3, IL6, DUSP1, CXCL10, AHR, TNFRSF6B, TRPC3, IRF3, CASP8, NOD1, CCR2, MT1H, DDR1,
EFNB2, CCL1, NPSR1, CD8A, SPHK1, F11R, APOC3, ITGB1, AZU1, OLR1, CSF1R, MMP25, IL2RA, DEFB103B, LIPG, IL10, NOS2, CCN2, SOCS3, SUSD6, IFNAR1, SLIT3, GATA2, PMP22, PDGFD,
VCAM1, MMP9, CD40, PTK2B, CTSL, APP, CREB3, SYK, CDH5, IL1RN, PPT1, CEBPA, CCL3, TRAF2, DDIT4L, ANGPT2, FOXP1, CCL19, IFIT3, MIR126, TIMP1, IL1B, SELP, LGALS3, NR4A1,
FCN1, CAMP, EPHB2, FCGR1A, TLR4, MT1E, THBS1, HMOX1, PLAU, TBXA2R, ANGPT1, CXCL16, SLC2A4, FLT3, ITGAL, CRP, THOC5, CLEC12A, ASS1, TRAF6, CD80, EPHB4, IFNG, LIF, CD83,
CCL7, JAK2, F10, PIK3CA, PRKD2, MMP14, MMP2, ALCAM, CAV1, PDCD1, SELL, SERPINA3, CTSG, IRF1, ADIPOQ, FCER2, JAM3, TNFSF13B, SERPINF2, PARD3, TAC1, LILRA2, PROC, GSK3B, PRKCA,
TLR9, HIF1A
